Organism: Homo sapiens
Source: Probes & Drugs

Targets (12):
- CCNA2 (cyclin A2): biochemical pActivity 8.15
- CDK6 (cyclin dependent kinase 6): inhibitor; biochemical pActivity 9.0
- CDK7 (cyclin dependent kinase 7): biochemical pActivity 5.94
- CDK2 (cyclin dependent kinase 2): biochemical pActivity 8.15
- CDK5R1 (cyclin dependent kinase 5 regulatory subunit 1): biochemical pActivity 7.57
- CSF1R (colony stimulating factor 1 receptor): biochemical pActivity 6.45
- CDK9 (cyclin dependent kinase 9): biochemical pActivity 7.39
- CCNH (cyclin H): biochemical pActivity 5.94
- CDK1 (cyclin dependent kinase 1): biochemical pActivity 7.14
- CDK5 (cyclin dependent kinase 5): biochemical pActivity 7.57
- CDK4 (cyclin dependent kinase 4): inhibitor; biochemical pActivity 8.7
- CCNK (cyclin K): biochemical pActivity 7.39

Compound: inixaciclib
